Organism: Homo sapiens
Source: Probes & Drugs

Targets (5):
- CA1 (carbonic anhydrase 1): biochemical pActivity 5.19
- LCAE7: inhibitor; covalent
- CA2 (carbonic anhydrase 2): biochemical pActivity 5.22
- NCE103: biochemical pActivity 5.03
- AMPC: biochemical pActivity 5.07

Compound: Beta-naphthylboronic acid
